hsa-miR-520e
Homo sapiens, Harmonizome dataset TargetScan Predicted Conserved microRNA Targets

Link: http://www.targetscan.org/cgi-bin/targetscan/vert_70/targetscan.cgi?mirg=hsa-miR-520e
Set type: microRNA
Association: target gene-microRNA associations predicted using conserved miRNA seed sequences
Measurement: association by computational motif search

Genes (838):
A1CF, ASF1A, PHKA1, MCCD1, CD44, VDR, UBE2B, GPM6A, LATS2, EEIG2, DYRK4, KDM1B, TGFBR2, CROT, PRDM4, PRDM8, SASH1, ZC3H13, EDNRB, TOX, SI, PLEKHS1, FGD4, MPC1, ASF1B,
MARCHF5, LRIT1, MTCH2, TSEN34, PDIK1L, STK17B, ZNF292, SETBP1, TMEM170B, PARP8, LEFTY1, PBX3, TMTC2, JPT1, TIPARP, ELAVL2, ZNRF3, RASSF2, SSX2IP, MBD2, C9orf72, HIF1AN, DPP8, NHLRC2, ZBTB5,
RSBN1L, ARHGAP30, ATF6B, LHX6, CUX2, UNC80, SLC14A1, LAMA3, DDHD1, LRP2, MTUS1, LEFTY2, RELA, ST3GAL5, KAT2B, SNRK, RAB11FIP5, BTG1, GALNT3, RSRC2, RAD18, POLK, DCAF12, TRIM66, PHC3,
ISM2, ZNF473, RGMA, DCX, NR2C2, TWF1, RDX, PAK5, HIPK3, PCGF5, PIP4K2A, BCL6, SYDE1, PLCL1, AK2, STRIP2, ACTR8, ZNF260, GPR6, NFIB, EXPH5, SHROOM1, WDR26, RSBN1, DYNLT3,
GPR12, IRF2, ASAP1, LCOR, RRAGD, RPS6KA3, DUSP2, ZBTB11, TIMP3, CYP26B1, SPOP, WDR37, C2orf69, NCOA7, MYCN, RAB22A, VLDLR, ITFG1, REST, MSANTD4, TRIP11, USP42, MKNK2, TMEM100, ANKRD50,
CMTR2, RBL1, TAGAP, USP24, RALGDS, E2F5, ITGB3, FOXO3, TFAP4, SENP1, HMBOX1, MKRN1, AHNAK, GNPDA2, DENND5B, RGMB, NFYA, PRRG1, AMER2, POPDC1, FZD3, PTPDC1, IRAK4, IFNLR1, FAM219B,
OTUD1, IRF9, TET1, STX16, WDCP, TNRC18, RNF180, UNK, UBE2W, ATAD2, CHN2, PPARA, BNIP3L, CXCL14, PDCD4, EIF2S1, VSX1, ANO6, FYCO1, NOL4L, PRR16, TLCD3A, ACBD5, PLAGL2, MED12L,
TRIM36, LYST, LCORL, TRAPPC14, SLITRK3, PKD2, ARHGEF17, MFN2, AKAP5, AHR, SLAIN2, TP73, MAP3K2, CFL2, ZNF597, INTS6, RYR2, ADRB1, ZFYVE26, E2F7, FRMD4B, HS3ST4, DERL2, SRSF12, DCAF7,
DMTF1, GPR146, ITPRIPL2, PLEKHA3, BARX2, SNX9, CDCA7, NR2E1, GOLGA1, DNAJA2, ECT2, NPAS3, UBN1, TIAM1, RNF6, MNT, SAR1B, HAUS8, ZNF566, SYNPO2, FBXL4, BCL6B, PPP3R1, ARHGEF3, SAMD12,
CXCL12, ISM1, HNRNPUL2, IPO7, EMSY, ACSL6, FOXL2, MLLT6, SYNC, PFKP, PGBD5, EGLN1, GALNT17, ZNF367, ARID5B, SPOPL, RBMS2, ZFPM2, NR4A2, ESR1, KIF26B, SLC33A1, GGACT, C3orf18, KCNJ8,
MEF2C, FGD5, LHX8, MCL1, OXR1, KPNA2, MINK1, ARHGEF10, UBE2Q2, GNG12, MXD1, SIK1, IQSEC1, LEF1, KMT5C, SUCO, LUC7L2, SDC1, SHCBP1, CNN1, SYTL4, PBK, TAPT1, HCFC2, ITGB8,
TMUB2, DRD1, GUCY1A1, LMO3, ZMYND11, ZNF25, ZNF800, SMAD2, ZBTB7A, SRPRB, JRKL, ZBTB21, ABCA1, SOS1, RELL1, ST3GAL1, LCLAT1, NTN4, SNX21, FOXJ3, PAG1, SNX8, TNKS2, NHSL3, SLC39A6,
PRRT2, QTMAN, ZBTB33, ZBTB44, PTCHD1, C2CD2, KLF3, MYO1D, SUV39H1, GNB5, TCF7L1, SS18L1, CRIM1, CDC23, TSHZ3, ST8SIA2, TRIM44, TSHZ2, FSTL5, SLC22A23, CYBB, GPR180, TMEM123, TCEAL1, ERICH3,
MARCHF8, WDR20, ZNF2, CORIN, PAM, HAUS6, MRPS25, NR2C1, GALNT10, SPRYD3, NHLH2, CTSA, IKZF2, WFS1, TP53INP1, POLQ, IGDCC3, STXBP5L, CHAF1A, METAP1, LYSMD3, YTHDF3, REEP3, CDC40, ARL4C,
RPS6KA1, KIAA1549, GAB2, TXNIP, RAB8A, FOXF2, TMCC1, PALS1, ZNFX1, PCDH7, PIGA, RND3, SLC16A6, BRMS1L, CELF2, ARHGEF7, NECAP1, SMARCC2, EFCAB5, AFF2, SKIDA1, TLX1, USP53, PPP6C, PHACTR4,
POU6F1, RPS6KA6, UBE2J1, CEP128, FBXO11, RTN1, SLC46A2, KLHL28, CLIP4, RECK, ULK1, GOLM2, RASGEF1A, GDF11, NFATC3, ORMDL3, BAMBI, SNX5, EPHA2, PRMT6, TOX3, ADAMTS18, RAPGEF2, ANKRD13C, MBNL2,
CIPC, FZD6, TAOK2, SCN5A, SCD5, APP, PTPN21, RNLS, RSF1, IMPG2, KCNMA1, TARDBP, RABEP1, SLC35E1, SLC40A1, ABHD3, TNFAIP1, UNKL, IRAK2, MMP24, TRAPPC2, RB1CC1, GPR137C, SLC16A9, KMT2C,
TLE4, CRTC2, ARID4B, CXCL8, ESRP1, MAP3K1, SYAP1, TMEM64, HLF, ADAM9, ZNF12, CORO2B, RNF38, SH2D5, SLC25A27, AJUBA, TP63, ERI1, ZFTA, RHOC, PDCD1LG2, LRP8, HNRNPUL1, RBM25, SQSTM1,
ARID4A, ITGB4, ASXL2, POLR3G, MFAP3L, FAT4, RAPGEFL1, QSER1, JAZF1, RNF216, CMPK1, TRIM8, RORB, NEK9, DCUN1D1, MYT1L, SLC16A12, STK38L, SRCIN1, HDAC4, MEX3A, ZNF148, BORCS7, PRDM16, TANC2,
CCDC88A, TRPS1, MBNL1, PPP1R37, ZDHHC8, SYDE2, UVRAG, BCL11B, RAD23B, NELFE, ZFPM1, PLSCR4, ZKSCAN1, PFN2, ZNF697, HOXB13, P2RX4, BSCL2, TUSC3, PTGDR, SLC22A5, SLC46A3, RIMKLA, MTF1, TRPV6,
BICRAL, MIER3, ZC3H12C, LMX1A, CDK2, MYLK, MICAL3, TMEM25, ZNF362, CAMTA1, AKTIP, SLC2A4, ZBTB9, INO80, YOD1, PAFAH2, IRX4, FOXJ2, GDA, DKK1, FAM117A, ANKRD54, FAM78A, CUL3, PURB,
NKX3-1, ZNF180, UPF3A, RGL1, PKD1, ARHGAP29, SLC49A4, TXLNA, HOOK3, MCM3, FMNL3, ELOA, OTUD7B, SCN2A, NHLRC3, BNC1, SAMTOR, ATP2C1, KREMEN1, CCND2, TVP23B, ZBTB43, RAPGEF5, KIF3B, ZNF385A,
TMEM167A, RAB5C, CDK19, TRIM2, MAP3K14, ENDOD1, CPEB3, MAP3K11, DPP3, HP1BP3, PKN2, CC2D1A, AKT1, CYBRD1, RBM33, OCRL, ASH1L, GLIS3, DAZAP2, RPS6KA2, PHYHIPL, ARHGAP24, SPRED1, SETD7, PHLPP2,
FRMD4A, OSTM1, RAB6A, IRF2BP2, TNS1, FGF9, GLS, KPNA1, B4GALT6, PSD3, UBASH3B, HOXB3, OSBPL5, PDK3, DCDC2, KLHL18, ZNF512B, LRP4, MIGA2, ABRAXAS2, ZRANB1, WDR45, NFIA, CPEB2, BLCAP,
TET2, TRHDE, AGFG2, ARL4A, MARK2, DNAJC27, SIPA1L3, APBB2, WIPF2, HIVEP2, CCNJ, TRIR, BAHD1, BMPR2, SYT14, TBCEL, MIB1, EPHA5, TOB2, ERO1B, TESK2, INO80D, TUSC2, CREBRF, TBC1D8B,
EZH1, SYNRG, RETREG3, BCL7A, CDV3, SLC6A9, KANSL1, ACTR1B, NR2F2, ZBTB41, MSL1, ARHGEF18, ARX, PHF6, HK1, PPP1R10, ANAPC16, TVP23C, KLF12, KLHL15, RHO, MAP1B, OSBP2, PLAG1, TET3,
SLC6A15, NAPEPLD, ASB1, RAB11A, UBE3A, ZBTB18, DPYSL5, NEUROD4, AGO1, UBE2R2, USP46, TNRC6A, TTPAL, AP1M1, ATG7, CYB561D1, TCF20, NCOA3, ALKBH5, TBC1D20, VEGFA, DGKE, ANKRD52, CPEB4, PRKACB,
PPP1R9A, TP53INP2, KDM2A, PXYLP1, TRERF1, EFNB3, CRK, ABI2, NR4A3, AEBP2, WEE1, E2F2, PSEN1, CUX1, CNNM3, GATAD2B, ZBTB47, NNAT, ALX4, FBXO41, CCND1, PPARGC1B, E2F1, NRARP, ZFHX4,
MYRF, CFAP44, SIRPA, ERBB4, DNAJC9, STK40, UTP25, FBXO10, SNX30, RUBCN, HS2ST1, MTMR3, PEAK1, FOXP1, SLC9A2, GIGYF1, CAMSAP1, TTC9, CREB5, JOSD1, ZNF436, INHBB, SNTB2, SP3, ZMYM2,
TRAFD1, FEM1C, TAL1, ELK4, ZFP3, TTC33, APC, EIF5, MYBL1, BLTP3A, CORO2A, PTPRD, ZFP91, CDC25A, RUNX3, KSR2, ZNF862, HEG1, CERS6, ATXN7L1, PLXNA1, CREB1, SBF1, FOXK2, HMGXB3,
EFNB2, IP6K1, UBN2, LIF, OPCML, LYPD6, LARP4, FNDC3A, TNRC6B, BCL11A, PDLIM5, TAOK1, KLF13, ANKRD13B, YPEL2, HAPSTR1, PCBP3, PAK2, BCAT1, ZNF518A, KMT2A, AGAP2, EPHA7, GRHL2, POU2F1,
PLEKHM1, MBNL3, TENT5C, GPC6, KIAA0513, ACVR1C, SLC24A2, AAK1, LYRM2, PLCXD3, RUNX1, EIF4B, ATP2B2, NUFIP2, CDH6, ABL2, CADM2, BNC2, RAB11FIP1, SBNO1, ZFX, DCUN1D5, VAPA, KCNA1, PAN3,
AGPS, TNRC6C, NALF2, IGF2BP1, GFAP, DLGAP2, UHMK1, SCRT2, ZNF236, DCANP1, FAM168B, GATC, ATXN1, ZNF652, RUNX2, E2F3, ETV1, BTBD7, EEIG1, SEC62, MAML1, FRS2, NLGN2, SLC38A1, BCL2L11,
PRRX1, ST8SIA3, ZCCHC24, HIP1, PIK3R3, MDM4, CTDSPL, RORA, CNOT6, BTBD9, LONRF2, ZDHHC9, HIC2
